# Tonsil-L2-Tfh T:B Border

Organism: Homo sapiens
Source: Enrichr library Azimuth 2023
Set type: marker genes of a cell type
Resource: https://azimuth.hubmapconsortium.org/

Genes (9):
- ADGRL4 (adhesion G protein-coupled receptor L4)
- CD2 (CD2 molecule)
- CD247 (CD247 molecule)
- CD84 (CD84 molecule)
- IL6R (interleukin 6 receptor)
- LRRC8D (leucine rich repeat containing 8 VRAC subunit D)
- NOS1AP (nitric oxide synthase 1 adaptor protein)
- PTPRC (protein tyrosine phosphatase receptor type C)
- PYHIN1 (pyrin and HIN domain family member 1)
